Organism: Homo sapiens
Source: Enrichr library BioPlex 2017
Set type: proteins that physically interact with the named protein or belong to its complex
Resource: http://bioplex.hms.harvard.edu/

Genes (13):
BBS5, NME1-NME2, BBS4, NME2P1, PEX14, NME4, TTC8, BBS7, BBS9, BBS2, NME1, NME2, EXD2

Gene list: NME3
